microRNA set: CTC-497E21.4
Species: Homo sapiens
Database: miEAA, NPInter mature

microRNAs (1):
hsa-miR-106a-3p
